Organism: Homo sapiens
Source: MSigDB 2026.2.Hs, GO biological process

Members (25):
- DDRGK1 (DDRGK domain containing 1)
- IL4I1 (interleukin 4 induced 1)
- SLAMF8 (SLAM family member 8)
- SFRP1 (secreted frizzled related protein 1)
- CD27 (CD27 molecule)
- NFAM1 (NFAT activating protein with ITAM motif 1)
- IL10 (interleukin 10)
- TLR9 (toll like receptor 9)
- ID2 (inhibitor of DNA binding 2)
- IKZF3 (IKAROS family zinc finger 3)
- IL2 (interleukin 2)
- CR1 (complement C3b/C4b receptor 1 (Knops blood group))
- FCRL3 (Fc receptor like 3)
- NCKAP1L (NCK associated protein 1 like)
- XBP1 (X-box binding protein 1)
- PCID2 (PCI domain containing 2)
- INHBA (inhibin subunit beta A)
- INHA (inhibin subunit alpha)
- ZFP36L1 (ZFP36 like 1 zinc finger CCCH-type)
- BTK (Bruton tyrosine kinase)
- SPI1 (Spi-1 proto-oncogene)
- INPP5D (inositol polyphosphate-5-phosphatase D)
- SYK (spleen associated tyrosine kinase)
- MMP14 (matrix metallopeptidase 14)
- ZFP36L2 (ZFP36 like 2 zinc finger CCCH-type)

Gene set: GOBP_REGULATION_OF_B_CELL_DIFFERENTIATION
regulation of B cell differentiation
Exact source: GO:0045577
